Organism: Caenorhabditis elegans
Source: Alliance of Genome Resources disease annotations
Evidence codes: IEA electronic annotation

Associated genes (1):
- pag-3 (Zinc finger protein GFI1 homolog pag-3): marker via orthology, IEA based on GFI1B (Hsa)

Disease: erythroleukemia
An acute erythroid leukemia characterized by the presence of at least 50% erythroid precursors and at least 20% myeloblasts in the bone marrow.
Identifier: DOID:0080916
Synonyms: Acute Erythroblastic Leukemia; acute erythroblastic leukemias; acute myeloid leukemia, M6; Di Guglielmo's Disease; Di Guglielmo Disease; Di Guglielmos Disease
Parent terms: is a myeloid neoplasm; is a acute erythroid leukemia
